GO Biological Process 2026
Organism: Homo sapiens
Source: Enrichr
Each entry lists genes annotated to a Gene Ontology biological process.

Regulation of Microglial Cell Mediated Cytotoxicity (GO:1904149): CX3CR1, ITGAM, SPI1, STAP1, TYROBP
Regulation of Microglial Cell Migration (GO:1904139): CCL3, CSF1, CX3CL1, CX3CR1, P2RX4, P2RY12, TREM2
Regulation of Microvillus Organization (GO:0032530): ATP8B1, CDHR2, CDHR5, FSCN1, PODXL, TWF2, USH1C
Regulation of Mitochondrial Electron Transport, NADH to Ubiquinone (GO:1902956): COXFA4L2, ISCU, PARK7, PINK1, SNCA
Regulation of Mitochondrial mRNA Stability (GO:0044528): FASTK, FASTKD1, FASTKD2, FASTKD3, FASTKD5, PDE12, FASTKD4
Regulation of Mitochondrial Membrane Permeability Involved in Apoptotic Process (GO:1902108): ACAA2, ATF2, CAMK2A, NAIF1, STPG1, THEM4
Regulation of Collateral Sprouting (GO:0048670): BCL11A, BDNF, DCC, FGF13, PTPRS, SEMA4D, ULK1, ULK2
Regulation of Mitotic Centrosome Separation (GO:0046602): CEP85, CHEK1, KIF11, KIF25, MAP9, NEK2, NSFL1C, UBXN2B
Regulation of Mitotic Cytokinetic Process (GO:1903436): ARF6, ECT2, EXOC7, KIF20B, NUP62, RAB11A, RAB11FIP3
Regulation of Mitotic Spindle Checkpoint (GO:1903504): ANAPC15, CCNB1, CDK5RAP2, DUSP1, KNL1, LCMT1, PRP4K, USP44
Inosine Metabolic Process (GO:0046102): ADA, ADA2, MAPDA, PNP, XDH
Regulation of Monoatomic Anion Transport (GO:0044070): ABCB1, ATP8B1, CA2, PDZK1, RAB11B, STC1
Regulation of Mononuclear Cell Proliferation (GO:0032944): CRP, CSF1, IL12A, IL12B, LILRB1
Regulation of Morphogenesis of a Branching Structure (GO:0060688): BTBD7, FGFR2, GDNF, LRRK2, RTN4, SIX2
Regulation of Motile Cilium Assembly (GO:1905503): KATNIP, LRRK2, RAB10, RAB29, ZMYND10
Regulation of Muscle Cell Apoptotic Process (GO:0010660): ALOX12, DAG1, LAMA1, LARGE1, SIRT1, ZC3H12A
Valine Metabolic Process (GO:0006573): ALDH6A1, BCAT1, BCAT2, ECHS1, HIBADH, HIBCH
Positive Regulation of Skeletal Muscle Cell Differentiation (GO:2001016): BMAL1, GPC1, KAT8, MCUB, MEF2C, RBM24
Positive Regulation of Kidney Development (GO:0090184): FOXD1, MYC, NOG, PPP3CA, SOX8, SOX9
Regulation of Inhibitory Synapse Assembly (GO:1905702): CBLN1, CLSTN3, LHFPL4, SEMA4A, SEMA4D
Regulation of Natural Killer Cell Cytokine Production (GO:0002727): CD160, HLA-E, HLA-F, HLA-G, KIR2DL4, RAET1G
Regulation of Natural Killer Cell Degranulation (GO:0043321): AP1G1, CD160, HLA-F, KLRC2, LAMP1
Regulation of Natural Killer Cell Differentiation (GO:0032823): AXL, GAS6, PRDM1, ZBTB1, ZNF683
Reg of Natural Killer Cell Mediated Cytotoxicity Directed Against Tumor Cell Target (GO:0002858): CD226, CEACAM1, CRTAM, IL12A, IL12B, NECTIN2, PVR, TGFB1
Regulation of Nephron Tubule Epithelial Cell Differentiation (GO:0072182): CD24, CTNNB1, GATA3, LHX1, LIF, OSR1, PAX2, PROM1
Regulation of Neurofibrillary Tangle Assembly (GO:1902996): APOE, CLU, DYRK1A, MARK2, PPP2CB, SORL1
Regulation of Meiotic Nuclear Division (GO:0040020): DMRT1, FBXO43, FBXO5, NANOS2, NPM2, OOEP, SIRT2, WEE2
Regulation of Neuronal Action Potential (GO:0098908): FGF12, FMR1, GBA1, NALCN, NALF1, UNC79, UNC80
Centriole Assembly (GO:0098534): CCDC61, CDC20B, CEP85, E2F4, MCIDAS, NUP62, RBM14
Response to Acetylcholine (GO:1905144): ATP2B4, CHRNA3, CHRNA6, CHRNA7, CHRNB2, CHRNB4, ROCK2
Regulation of Neurotrophin TRK Receptor Signaling Pathway (GO:0051386): AGT, AGTR2, DOK5, TMEM108, ZDHHC17
Regulation of Neutrophil Extravasation (GO:2000389): ADAM8, CD99, MDK, RIPOR2, XG
Regulation of Nitric-Oxide Synthase Activity (GO:0050999): ESR1, GCH1, GLA, IL1B, INS, LEP, NOSIP
Regulation of Nodal Signaling Pathway (GO:1900107): DACT1, DACT2, DAND5, NCLN, NOMO3, SHH
Regulation of Non-Motile Cilium Assembly (GO:1902855): CEP135, HAP1, MAP4, SEPTIN7, SEPTIN9, WRAP73
Regulation of Norepinephrine Secretion (GO:0014061): ADRA2A, ADRA2B, ADRA2C, FFAR3, KCNB1, STX1A
Regulation of Nuclear Receptor-Mediated Glucocorticoid Signaling Pathway (GO:2000322): BMAL1, CLOCK, CRY1, CRY2, LMO3, PER1, PHB1
Neuron-glial Cell Signaling (GO:0150099): ADRA1A, ADRA1B, ADRA1D, GABBR1, GABBR2
Reg of Nucleotide-Binding Domain, Leucine Rich Repeat Containing Rec Signaling Pathway (GO:0070424): BIRC2, BIRC3, SLC15A2, SLC15A4, XIAP
Regulation of Nucleotide-Binding Oligomerization Domain Containing 2 Signaling Pathway (GO:0070432): ERBIN, HSPA1A, HSPA1B, NAGK, PTPN22, SLC15A3, SLC15A4, ZNRF4
